# MP_ABNORMAL_ENAMEL_DEVELOPMENT

Organism: Mus musculus
Source: MSigDB 2026.2.Mm, Mammalian Phenotype Ontology

any anomaly in the process whose specific outcome is the formation of dental enamel, the hard outer coating of the exposed portion of the tooth; amelogenesis occurs after the first establishment of dentin, via cells known as ameloblasts, and can generally be divided into two broad stages: (i) a secretory stage that involves proteins and an organic matrix forming a partially mineralized enamel and (ii) a maturation stage which completes enamel mineralization

Members (28):
- Adgrf2 (adhesion G protein-coupled receptor F2)
- Agpat2 (1-acylglycerol-3-phosphate O-acyltransferase 2)
- Ambn (ameloblastin)
- Amelx (amelogenin, X-linked)
- Amtn (amelotin)
- Bcl11b (B cell leukemia/lymphoma 11B)
- Cnnm4 (cyclin M4)
- Enam (enamelin)
- Fam20a (FAM20A, golgi associated secretory pathway pseudokinase)
- Irx1 (Iroquois homeobox 1)
- Lama3 (laminin, alpha 3)
- Mast4 (microtubule associated serine/threonine kinase family member 4)
- Mmp20 (matrix metallopeptidase 20 (enamelysin))
- Msx2 (msh homeobox 2)
- Nectin1 (nectin cell adhesion molecule 1)
- Nfe2l2 (nuclear factor, erythroid derived 2, like 2)
- Odaph (odontogenesis associated phosphoprotein)
- Pax9 (paired box 9)
- Postn (periostin, osteoblast specific factor)
- Relt (RELT tumor necrosis factor receptor)
- Rogdi (rogdi homolog)
- Slc24a4 (solute carrier family 24 (sodium/potassium/calcium exchanger), member 4)
- Slc4a4 (solute carrier family 4 (anion exchanger), member 4)
- Sp3 (trans-acting transcription factor 3)
- Sp6 (trans-acting transcription factor 6)
- Tgfb1 (transforming growth factor, beta 1)
- Tnn (tenascin N)
- Wdr72 (WD repeat domain 72)

Exact source: MP:0030544
